# thyroid gland carcinoma

Organism: Caenorhabditis elegans
Source: Alliance of Genome Resources disease annotations
Evidence codes: IEA electronic annotation

A thyroid gland cancer that has material basis in epithelial cells.

Associated genes (8):
- dep-1 (Receptor-type tyrosine-protein phosphatase dep-1): marker via orthology, IEA based on PTPRB (Hsa)
- rpm-1 (E3 ubiquitin-protein ligase rpm-1): marker via orthology, IEA based on MYCBP2 (Hsa)
- rpms-1 (PHR domain-containing protein): marker via orthology, IEA based on MYCBP2 (Hsa)
- ver-1 (Protein ver-1): marker via orthology, IEA based on FLT1 (Hsa), FLT4 (Hsa), KDR (Hsa)
- ver-3 (Tyrosine-protein kinase receptor ver-3): marker via orthology, IEA based on FLT1 (Hsa), FLT4 (Hsa), KDR (Hsa)
- ver-4 (Tyrosine-protein kinase receptor ver-4): marker via orthology, IEA based on FLT1 (Hsa), FLT4 (Hsa), KDR (Hsa)
- vha-1 (V-type proton ATPase 16 kDa proteolipid subunit c 1): implicated via orthology, IEA based on ATP6V0C (Hsa)
- vha-2 (V-type proton ATPase 16 kDa proteolipid subunit c 3): implicated via orthology, IEA based on ATP6V0C (Hsa)

Further genes annotated to more specific terms (44):
- atm-1 (Serine/threonine-protein kinase ATM)
- bet-1 (Bromodomain-containing protein bet-1)
- cec-1 (Chromo domain-containing protein cec-1)
- ceh-24 (Homeobox protein ceh-24)
- ctl-1 (Catalase-2)
- ctl-2 (Peroxisomal catalase 1)
- ctl-3 (Catalase)
- cyd-1 (G1/S-specific cyclin-D)
- daf-18 (Phosphatidylinositol 3,4,5-trisphosphate 3-phosphatase and dual-specificity protein phosphatase daf-18)
- F13H8.2 (Small-subunit processome Utp12 domain-containing protein)
- F53A10.2 (Rap-GAP domain-containing protein)
- fkh-6 (Forkhead transcription factor fkh-6)
- hmp-2 (Armadillo/beta-catenin-like repeat protein;Beta-catenin-like protein hmp-2)
- kin-2 (cAMP-dependent protein kinase regulatory subunit)
- let-60 (Ras protein let-60)
- lev-11 (Levamisole resistant protein 11;Tropomyosin;Tropomyosin isoforms a/b/d/f;Tropomyosin isoforms c/e)
- lin-45 (Raf homolog serine/threonine-protein kinase)
- ndua-13 (NADH dehydrogenase)
- nhr-116 (Nuclear receptor)
- nhr-129 (Nuclear Hormone Receptor family)
- nhr-136 (Nuclear hormone receptor family member nhr-136;Nuclear receptor domain-containing protein)
- nhr-141 (Nuclear Hormone Receptor family)
- nhr-147 (Nuclear Hormone Receptor family)
- nhr-148 (Nuclear Hormone Receptor family)
- nhr-149 (NR LBD domain-containing protein;Nuclear Hormone Receptor family)
- nhr-152 (Nuclear Hormone Receptor family)
- nhr-154 (Nuclear hormone receptor family member nhr-154)
- nhr-168 (Nuclear Hormone Receptor family)
- nhr-173 (Nuclear receptor)
- nhr-206 (Nuclear receptor)
- nhr-207 (Nuclear receptor)
- nhr-208 (Nuclear Hormone Receptor family)
- nhr-209 (Nuclear hormone receptor family member nhr-209)
- nhr-221 (Nuclear Hormone Receptor family)
- nhr-36 (Nuclear hormone receptor E75)
- nhr-60 (Nuclear hormone receptor family member nhr-60)
- nhr-93 (Nuclear Hormone Receptor family)
- pbs-1 (Proteasome subunit beta)
- pop-1 (Protein pop-1)
- rnt-1 (Runt-related transcription factor rnt-1)
- rrsr-1 (Ribosome biogenesis regulatory protein homolog)
- set-16 (PHD-type domain-containing protein)
- srgp-1 (Rho-GAP domain-containing protein)
- tin-44 (putative mitochondrial import inner membrane translocase subunit tin-44)

Identifier: DOID:3963
Synonyms: thyroid carcinoma; thyroid carcinomas; thyroid head and neck cancer
Parent terms: is a thyroid cancer; is a carcinoma
Child terms with annotated genes: anaplastic thyroid carcinoma (1); thyroid gland adenocarcinoma (44)
